response to endoplasmic reticulum stress (GO:0034976)
Caenorhabditis elegans, WormEnrichr library GO Biological Process AutoRIF Predicted zscore

Set type: genes predicted for the term from their co-expression with genes already linked to it

Genes (200):
acy-3, adm-2, ajm-1, apa-2, atgp-1, attf-4, B0198.3, bam-2, blmp-1, C06B8.7, C09F9.2, C14B9.2, C24A8.6, C34F6.10, C46C2.2, C53C11.5, calu-1, cam-1, camt-1, cbp-1, cdh-1, cebp-1, cfi-1, chd-7, cpt-1,
crb-1, cst-2, daf-8, dapk-1, ddr-2, deb-1, dep-1, dgn-1, dip-2, dlg-1, dnbp-1, dnj-7, dpy-23, dre-1, dys-1, eef-1A.2, egl-10, egl-19, egl-44, egl-8, emb-9, enpl-1, epg-5, epi-1, eps-8,
etr-1, F10G8.8, F13D2.1, F14B8.5, F28C1.3, F40B5.2, F43B10.1, F46H5.4, F54D1.6, fasn-1, fbn-1, fdgt-1, fln-2, frm-5.1, frm-7, gck-4, gei-1, gei-8, gon-2, grh-1, hda-4, hecd-1, hgap-2, hif-1, hir-1,
hlb-1, hsp-3, hxk-3, igcm-1, ipla-2, jac-1, jmjd-3.1, K09F5.6, kcc-2, klc-2, klp-4, kpc-1, lact-4, lam-1, lam-2, ldb-1, let-2, let-526, let-805, lgl-1, lin-14, lin-17, lin-59, lrch-1, lrp-1,
lrp-2, madd-2, magi-1, mca-3, mig-10, mig-38, mig-6, miz-1, mml-1, mnk-1, mrp-1, mrp-5, myrf-2, ncam-1, ncr-1, nhr-119, nhr-45, nhx-4, nid-1, nkb-1, nlr-1, noah-1, noah-2, nra-4, nsy-1,
nurf-1, pan-1, par-1, pek-1, pezo-1, plx-1, plx-2, pry-1, pssy-1, ptp-1, ptp-3, ptrn-1, R03H10.2, rbc-1, rga-9, rgl-1, rig-1, rig-6, rpm-1, rsf-1, sax-3, sca-1, scd-1, sec-16A.2, sek-1,
sel-2, shn-1, slo-1, sma-1, sma-9, spc-1, sup-37, syd-2, syg-1, sym-1, sym-4, T04B8.5, tag-123, tax-6, tbc-14, ten-1, tent-5, tln-1, toca-1, toe-4, tol-1, tpa-1, tps-1, ttyh-1, tub-2,
uggt-1, unc-116, unc-32, unc-33, unc-44, unc-51, unc-53, unc-70, unc-73, unc-82, unc-83, vab-10, vab-19, vhp-1, wdfy-3, wdr-62, Y39G10AR.11, Y64G10A.7, Y65B4BL.1, Y75B8A.6, ZC190.4, ZC506.1, zfh-2, zfp-1, zoo-1
